bone marrow
Mus musculus, Enrichr library Mouse Gene Atlas

Set type: genes expressed above or below average in a tissue or tissue sample
Resource: http://biogps.org/downloads/

Genes (413):
Neil3 Gsr Rfc4 Itgb2l Atg4a D1Ertd83e Gp9 Cep76 Usp15 Tmcc2 Cldn13 Cpox Lockd Ifrd2 Gfi1b Birc5 Mxd3 Ccr2 Gapvd1 S100a8 Atp5if1 Psme3 Tbccd1 Abcb10 Padi4
Treml1 Cdc25b Fcna Gp6 Herc4 Txnrd2 Dcun1d1 Otud5 Ucp2 F2rl3 Adam10 Ncoa7 Tcf3 Smc2 Myb Prpf18 Epb41 Rrm2 Rhd Smap1 Alas2 4933411D12Rik Dcaf12 Gtpbp1 Tmem216
Hbb-b2 St3gal5 Zfpm1 Rhag Asf1b Slc43a1 Mcm7 Rasgrp2 Kif20b Orc1 Ptdss2 E2f2 Cd163 Hjurp Urod Slc38a9 Dhrs11 Fn3k Rpain D9Ertd292e Fam53b Spire1 Gm16867 Zfp207 Camp
Slc16a10 C77973 Epx Tigd3 Elane Rec114 Mmp9 Tmem14c Isg20 Tspan33 Esco2 Cecr2 Gp5 Trim10 Ccdc125 Eif5 D8Ertd51e Brpf3 Btnl10 S100a9 Engase Top2a Cenpl Fbxo30 Kctd20
Vpreb1a Redrum 4933402J15Rik Ankle1 Dek Cd177 2310068C19Rik Lbr Icam4 D7Ertd193e Ear3 Lig1 Wdr26 9230104K21Rik Rfx2 Usp7 Ube2h Trmo Dck 5830435N06Rik Gca Gse1 Snca Tlcd1 Gen1
Nusap1 Ppp1r15a Tnrc6b Igll1 Rbm38 Epb42 Abca7 Samd11 Fen1 Alox12 Ncapd2 Metap2 Atf7ip Ltf C1qtnf12 Maz Tmpo Isca1 Rbm3 Mfsd2b Itsn1 Mki67 Parvb Apol8 Taf4
Yipf4 Aspm Klf1 Rnf43 Slc4a1 Nhsl2 Pnpo Kdm7a Mmp8 2610507I01Rik Sgo1 Pglyrp1 Fam220a Slbp Hemgn Rnaseh2c A830039H05Rik Apol11b 9130004J05Rik C030013E06Rik Usp32 Alad Bpgm Gata1 Ccndbp1
Mims2 Foxj3 Iba57 Incenp Cdr2 Ubp1 Galnt10 Btrc Dmtn Ank1 Hnrnpd Blvrb Uhrf1 Ppbp Trim59 Wipi2 Fzr1 Clspn Mapk14 Gypa Spag5 Kctd14 Slc25a38 Fcho2 Abtb1
Prr11 Fcho1 Fbxo42 Fcnb Gp1bb Epor Bcl9l Fkbp4 Wapl Cmas Tent5c Ces2g Sptb Pheta2 LOC100504714 Fbxo5 Ypel4 Narf Ssbp3 Acp1 Bcl7a Klhl12 Asb1 2600006K01Rik Usp4
Gpcpd1 Ccdc77 Memo1 Rnf144a Diaph3 Hmgb3 Ccna2 Ccr3 Smc1a A930006K02Rik Cachd1 C030008P14Rik Kif18b Kdm2a Inpp5k Tspo2 Dennd4a Zfp101 Cdc14a Stil Mlst8 Ccnb2 Sppl2b Slc40a1 Rmi2
Nfia Rrm1 Cd24a Dnmt1 Rab3il1 Xpo7 Fhdc1 Mpl Gypc Mcpt8 Ear2 Pkhd1l1 Cenpk Ctse 4933407C09Rik Slc25a37 Wrn Herc1 Fech Itgb3 E2f8 Ermap Krt26 Prg3 Ccne2
Arl6ip6 5430401H09Rik Slc14a1 Aqp1 Rab27a Slc16a4 Prtn3 Depdc1b Tubb1 Ahsp Rmc1 Fgr LOC100504304 Hmmr Stradb Mospd3 Cdc7 Cog5 Paxip1 Ube2l6 Prg2 Dock8 Pnkp Arhgap19 Mtmr3
Eif2ak1 Slc6a4 Tmc6 H2ax Adpgk Hmgb2 Mtfr1 Bsdc1 Nmral1 Kif23 Hipk1 Tfrc 6030468B19Rik Prdx2 Sox6 Cdca8 Adipor1 Tbx6 Ca2 Nanp Lmo2 Nt5c3 Glrx5 Ccnd3 Selp
Cxcr2 Ncapg2 Fam117a C79407 AA408251 Fbxo9 Cdc6 Bnip3l Ngp Tmem43 Xk E2f4 Rnf10 Slc25a51 Tfdp2 Marchf3 Tnfrsf14 Prim2 Hcfc1 E230029C05Rik Lmnb1 Ube2o Pabpc1 Clec1b Minpp1
LOC100504252 Rab43 Uros Gas2l1 Nxpe2 Ncapd3 Gda Dgcr8 Cdca3 Rbm6 Nup133 Nek8 Marchf2 Add2 Kmt5a Specc1 5330421C15Rik Ubac1 Stfa2l1 Pigq Psmf1 A630035D09Rik Tacc3 Sh3tc2 Josd2
Lta4h Ppox Nfe2 Rnf123 Prl7a1 Trak2 Mkrn1 Mpo Sp2 Pdik1l Arf5 Spta1 Csf3r Ranbp10 Gid8 Ube2c Chil3 AI661323 Cdk2 Pram1 Hmbs Ear1 Etohd2 Knl1 Chac2
Ift140 Ifitm6 Kntc1 Usp14 Rad23a Cxcr4 AA517545 Kif11 Kel Pola2 Tmcc1 Arhgef39 Eif4enif1
